GO term: aldose reductase (NADPH) activity
Species: Homo sapiens
Database: Gene Ontology annotations
Description: Catalysis of the reaction: an alditol + NADP+ = an aldose + NADPH + H+.
Identifier: GO:0004032
Synonyms: alditol:NADP+ 1-oxidoreductase activity
Parent terms: is a alcohol dehydrogenase (NADP+) activity
Child terms with annotated genes: D-xylose reductase (NADPH) activity (1); L-arabinose reductase (NADPH) activity (1)
Aspect: molecular function
Evidence codes: EXP inferred from experiment; IBA biological aspect of ancestor; IDA direct assay; IEA electronic annotation; TAS traceable author statement

Genes annotated directly (7):
- AKR1B1 (aldo-keto reductase family 1 member B): enables, EXP PMID:1420136; EXP PMID:2112546; TAS PMID:2112546; EXP PMID:8245005; 4 more
- AKR1C3 (aldo-keto reductase family 1 member C3): enables, IDA PMID:21232532; IBA
- AKR1C1 (aldo-keto reductase family 1 member C1): enables, IDA PMID:21232532; IBA
- AKR7A2 (aldo-keto reductase family 7 member A2): enables, TAS PMID:9576847
- AKR1A1 (aldo-keto reductase family 1 member A1): enables, TAS PMID:2498333; IBA; IEA
- ADH4 (alcohol dehydrogenase 4 (class II), pi polypeptide): enables, IEA
- AKR1C2 (aldo-keto reductase family 1 member C2): enables, IDA PMID:21232532; IBA

Genes annotated directly: enables, IBA (5):
AKR1D1, AKR1B10, AKR1E2, AKR1C4, AKR1B15
